Organism: Homo sapiens
Source: ChEA3 tissue library, adipose
Content: genes co-expressed with the factor in samples of this tissue

Co-expressed genes (300):
CSDE1, PCMTD1, ZBTB14, CRBN, ZDHHC17, BNIP2, FBXO3, TENT2, RNF146, FRA10AC1, WBP4, POLI, FBXL3, METTL14, ZMYND11, CD46, CREBL2, SERINC1, ENPP4, CEP57, RABL3, SLU7, SEC62, PHF10, KLHDC1,
KAT2B, OXR1, HBP1, TBC1D15, PPM1A, STX7, MFSD8, CEP120, ZRANB2, ZNF24, SRSF11, THAP12, PLEKHF2, ANAPC4, GABPA, UFL1, FHIP2A, SEPSECS, SACM1L, DDHD2, TMEM167B, AKAP7, CCDC82, DCUN1D4, TRMT13,
USPL1, ODR4, SELENOP, EIF4E3, ATG14, SETD3, CCDC50, VAMP4, CEP44, NR1D2, LRRCC1, CASD1, IKZF5, CCDC191, NEK7, SKAP2, TIA1, LRRC34, N4BP2L1, DYNC1LI2, CDV3, RNF141, NR2C1, CEBPG, ACBD5,
NHLRC3, ZNF326, ZNF204P, SLC25A36, BCAP29, PCMTD2, CCDC39, FAM107B, ZNF700, RBM26, PRKAR1A, HNMT, TMEM168, CMPK1, ZMYM6, WWP1, ZNF84, PPWD1, UBXN4, CHURC1, RHOQ, ZNF182, FAM204A, EMC2, EFCAB14,
PLSCR4, CGGBP1, UBA2, CBR4, TM9SF3, AIDA, CERT1, ANGEL2, PEX1, PCNP, CD2AP, ZMAT1, ZNF33A, IGIP, TTC33, ZNF449, RNF180, UBL3, TTC32, ZNF224, CLDND1, LMBRD1, CCNT2, FAR1, CALCOCO2,
UCHL5, CD164, ATF2, OPTN, ZNF441, USP12, MDFIC, UGP2, AFTPH, CAT, EOGT, MBTD1, THOC1, IMPACT, SEPTIN2, VPS26A, FCHO2, TSLIG2, GPBP1, KTN1, ECM2, MBIP, NAB1, CYBRD1, NIPSNAP3B,
ASPH, C11orf58, SH3BGRL2, CCDC121, SH3GLB1, NUDT12, REV1, SENP6, SGCB, DHX40, TRAPPC6B, RNF19A, RYK, PPP4R3B, CCNG2, GHR, TAF9B, RAB33B, DPP8, ARGLU1, U2SURP, PJA2, VTI1B, ADGRL4, MYSM1,
TTC14, CPSF6, ABCA5, CRYZL1, SESTD1, SAP30L, NAA16, FYRD1, FEZ2, ERCC5, RCOR3, RWDD3, HMGB1, RMDN1, RNPC3, FGL2, ST13, ABCA11P, CAST, CNOT8, GPR160, KMT5B, MYNN, DSC2, TMEM50B,
SLC35A1, PAXBP1, MARCHF7, RMP64, PRKAR2B, IQCB1, SF3B1, SREK1IP1, RGS22, MTF2, PNISR, TUBE1, IMPG1, SLC10A7, IFNGR1, ZNF10, RNF170, ZDHHC21, NUP107, MTURN, SCML1, ANKRD49, FANCL, ANXA1, AC069282.6,
KRCC1, CPED1, LEPROT, SNX5, SNRNP48, FAM8A1, PIK3CB, TTF1, AGTPBP1, SENP7, LUC7L2, ZNF350, CEP126, FBXL5, LRRC70, CCDC112, MORF4L1, PRKAA1, CAPZA2, ADAM22, SERINC3, GKAP1, ZFAND1, LUC7L3, RIMKLB,
RNF13, TMEM150C, TAPT1, TENM1, KRIT1, METTL4, DMTF1, FSD1L, NPY5R, FYTTD1, RAD17, CTSO, FOXN2, SLAIN2, AP1S2, HSD17B11, DNAJB14, DDX59, LIG4, PPP1R21, GOLGA8N, KLHL5, LIMA1, GATAD1, XPA,
RFXAP, CYYR1, DORIP1, ELAPOR2, KATNBL1, TANK, PRP4K, KCTD3, DDX42, MTM1, HCFC2, RBM17, CREBZF, NEK3, EXOC5, CHMP3, OSBPL9, UPF3B, ZNF181, TRMT1L, HECA, LRRIQ3, LPGAT1, ZBTB33, PKN2

Transcription factor: ZNF25 (zinc finger protein 25)
